Organism: Homo sapiens
Source: Enrichr library Rare Diseases GeneRIF Gene Lists
Set type: genes associated with a disease
Resource: https://www.ncbi.nlm.nih.gov/gene/about-generif

Genes (134):
- AKT1 (AKT serine/threonine kinase 1)
- ALK (ALK receptor tyrosine kinase)
- APC (APC regulator of Wnt signaling pathway)
- ARHGAP36 (Rho GTPase activating protein 36)
- ATOH1 (atonal bHLH transcription factor 1)
- AXIN1 (axin 1)
- BAG3 (BAG cochaperone 3)
- BIRC5 (baculoviral IAP repeat containing 5)
- BMI1 (BMI1 proto-oncogene, polycomb ring finger)
- BRCA2 (BRCA2 DNA repair associated)
- BRD4 (bromodomain containing 4)
- CASP8 (caspase 8)
- CCM2 (CCM2 scaffold protein)
- CCNB1 (cyclin B1)
- CCND1 (cyclin D1)
- CCND2 (cyclin D2)
- CD24 (CD24 molecule)
- CDK6 (cyclin dependent kinase 6)
- CDKN1B (cyclin dependent kinase inhibitor 1B)
- CDKN2A (cyclin dependent kinase inhibitor 2A)
- COL1A2 (collagen type I alpha 2 chain)
- CREBBP (CREB binding lysine acetyltransferase)
- CREBZF (CREB/ATF bZIP transcription factor)
- CRMP1 (collapsin response mediator protein 1)
- CRX (cone-rod homeobox)
- CTNNB1 (catenin beta 1)
- CXCR4 (C-X-C motif chemokine receptor 4)
- DDX3X (DEAD-box helicase 3 X-linked)
- DICER1 (dicer 1, ribonuclease III)
- DKK1 (dickkopf Wnt signaling pathway inhibitor 1)
- EGFR (epidermal growth factor receptor)
- ERBB2 (erb-b2 receptor tyrosine kinase 2)
- ERBB4 (erb-b2 receptor tyrosine kinase 4)
- ESR2 (estrogen receptor 2)
- EZH2 (enhancer of zeste 2 polycomb repressive complex 2 subunit)
- FGFR2 (fibroblast growth factor receptor 2)
- FOXG1 (forkhead box G1)
- FOXR2 (forkhead box R2)
- FUT4 (fucosyltransferase 4)
- GFI1 (growth factor independent 1 transcriptional repressor)
- GLI1 (GLI family zinc finger 1)
- GLI2 (GLI family zinc finger 2)
- GLI3 (GLI family zinc finger 3)
- GNRH2 (gonadotropin releasing hormone 2)
- GSK3B (glycogen synthase kinase 3 beta)
- GSTM1 (glutathione S-transferase mu 1)
- GSTT1 (glutathione S-transferase theta 1)
- HAND1 (heart and neural crest derivatives expressed 1)
- HES1 (hes family bHLH transcription factor 1)
- HGF (hepatocyte growth factor)
- HHIP (hedgehog interacting protein)
- HIC1 (HIC ZBTB transcriptional repressor 1)
- HMGA1 (high mobility group AT-hook 1)
- IGF1R (insulin like growth factor 1 receptor)
- INSM1 (INSM transcriptional repressor 1)
- IRS1 (insulin receptor substrate 1)
- ITCH (itchy E3 ubiquitin protein ligase)
- ITGB1 (integrin subunit beta 1)
- JAG2 (jagged canonical Notch ligand 2)
- JAK2 (Janus kinase 2)
- KCTD11 (potassium channel tetramerization domain containing 11)
- KDR (kinase insert domain receptor)
- KIF14 (kinesin family member 14)
- KIT (KIT proto-oncogene, receptor tyrosine kinase)
- KMT2D (lysine methyltransferase 2D)
- MAPK1 (mitogen-activated protein kinase 1)
- MCM2 (minichromosome maintenance complex component 2)
- MDM2 (MDM2 proto-oncogene)
- MELK (maternal embryonic leucine zipper kinase)
- MET (MET proto-oncogene, receptor tyrosine kinase)
- MGMT (O-6-methylguanine-DNA methyltransferase)
- MIR124-1 (microRNA 124-1)
- MIR199B (microRNA 199b)
- MIR218-1 (microRNA 218-1)
- MIR34A (microRNA 34a)
- MIR383 (microRNA 383)
- MKI67 (marker of proliferation Ki-67)
- MMP9 (matrix metallopeptidase 9)
- MSI1 (musashi RNA binding protein 1)
- MTHFR (methylenetetrahydrofolate reductase)
- MTOR (mechanistic target of rapamycin kinase)
- MXD3 (MAX dimerization protein 3)
- MYC (MYC proto-oncogene, bHLH transcription factor)
- MYCN (MYCN proto-oncogene, bHLH transcription factor)
- NBN (nibrin)
- NES (nestin)
- NGFR (nerve growth factor receptor)
- NOTCH1 (notch receptor 1)
- NRP1 (neuropilin 1)
- NTF3 (neurotrophin 3)
- NTRK1 (neurotrophic receptor tyrosine kinase 1)
- NTRK3 (neurotrophic receptor tyrosine kinase 3)
- NUMB (NUMB endocytic adaptor protein)
- OTX2 (orthodenticle homeobox 2)
- PCGF2 (polycomb group ring finger 2)
- PDE4A (phosphodiesterase 4A)
- PDGFRA (platelet derived growth factor receptor alpha)
- PIK3CA (phosphatidylinositol-4,5-bisphosphate 3-kinase catalytic subunit alpha)
- PLAUR (plasminogen activator, urokinase receptor)
- PLK1 (polo like kinase 1)
- POU5F1 (POU class 5 homeobox 1)
- PPM1D (protein phosphatase, Mg2+/Mn2+ dependent 1D)
- PROM1 (prominin 1)
- PTCH1 (patched 1)
- PTEN (phosphatase and tensin homolog)
- PTPN11 (protein tyrosine phosphatase non-receptor type 11)
- RAC1 (Rac family small GTPase 1)
- RASSF1 (Ras association domain family member 1)
- RB1 (RB transcriptional corepressor 1)
- REST (RE1 silencing transcription factor)
- SFRP1 (secreted frizzled related protein 1)
- SHH (sonic hedgehog signaling molecule)
- SIRT1 (sirtuin 1)
- SMARCA4 (SWI/SNF related BAF chromatin remodeling complex subunit ATPase 4)
- SMARCB1 (SWI/SNF related BAF chromatin remodeling complex subunit B1)
- SMO (smoothened, frizzled class receptor)
- SNCA (synuclein alpha)
- SOX2 (SRY-box transcription factor 2)
- SOX4 (SRY-box transcription factor 4)
- SOX9 (SRY-box transcription factor 9)
- SPARC (secreted protein acidic and cysteine rich)
- STAT3 (signal transducer and activator of transcription 3)
- SUFU (SUFU negative regulator of hedgehog signaling)
- TERT (telomerase reverse transcriptase)
- TIMP3 (TIMP metallopeptidase inhibitor 3)
- TNFSF10 (TNF superfamily member 10)
- TOP2A (DNA topoisomerase II alpha)
- TOP2B (DNA topoisomerase II beta)
- TP53 (tumor protein p53)
- TP73 (tumor protein p73)
- UHRF1 (ubiquitin like with PHD and ring finger domains 1)
- USP37 (ubiquitin specific peptidase 37)
- VEGFA (vascular endothelial growth factor A)
- YAP1 (Yes1 associated transcriptional regulator)

Set: Medulloblastoma
